positive regulation of viral genome replication
Gallus gallus, Gene Ontology annotations

Any process that activates or increases the frequency, rate or extent of viral genome replication.

Identifier: GO:0045070
Synonyms: up regulation of viral genome replication; up-regulation of viral genome replication; upregulation of viral genome replication
Parent terms: is a regulation of viral genome replication; is a positive regulation of viral process
Regulates: positively regulates viral genome replication
Child terms with annotated genes: positive regulation of single stranded viral RNA replication via double stranded DNA intermediate (1)
Aspect: biological process
Evidence codes: IEA electronic annotation

Genes annotated directly: involved in, IEA (19):
SRPK1, CNOT7, PDE12, PPIE, NOTCH1, PPID, RAD23A, PPIH, SRPK2, HACD3, FKBP6, DDB1, ADARB1, NR5A2, ADAR, STAU1, VAPB, TARBP2, LARP1

Further genes annotated to more specific terms (1):
- TOP2B (topoisomerase (DNA) II beta)
